# PMC10244677__F1

Organism: Homo sapiens
Source: Harmonizome dataset PFOCR Pathway Figure Associations 2024
Set type: pathway
Association: protein-pathway associations extracted from figures in published literature
Measurement: association by literature curation

Integrated high-throughput analysis identifies super enhancers in metastatic castration-resistant prostate cancer (Pathway Figure Optical Character Recognition, )

Genes (7):
- TACC3 (transforming acidic coiled-coil containing protein 3)
- ARNT (aryl hydrocarbon receptor nuclear translocator)
- NAV1 (neuron navigator 1)
- FKBP5 (FKBP prolyl isomerase 5)
- BRD4 (bromodomain containing 4)
- BCR (BCR activator of RhoGEF and GTPase)
- AR (androgen receptor)

Study: PMC10244677
Link: https://pfocr.wikipathways.org/figures/PMC10244677__F1.html
